# Cytoskeleton: centrosome: other

Organism: Caenorhabditis elegans
Source: WormCat

Genes (4):
- spd-2 (Spindle-defective protein 2)
- zyg-12 (Zygote defective protein 12)
- spd-5 (Spindle-defective protein 5)
- cepr-104.2 (Centrosomal protein CEP104 N-terminal domain-containing protein;DUF2040 domain-containing protein)
